SND1-IT1 (Homo sapiens): relations recorded in MSigDB transcription factor motif sets

SND1-IT1 has its expression controlled by HSF1; NKX2-1; PAX4; RORA; ZEB1.